# positive regulation of filopodium assembly

Organism: Canis lupus familiaris
Source: Gene Ontology annotations
Aspect: biological process
Evidence codes: IBA biological aspect of ancestor; IEA electronic annotation; ISS sequence or structural similarity

Any process that activates or increases the frequency, rate or extent of the assembly of a filopodium, a thin, stiff protrusion extended by the leading edge of a motile cell such as a crawling fibroblast or amoeba, or an axonal growth cone.

Genes annotated directly (1):
- CDC42 (cell division cycle 42): involved in, ISS

Genes annotated directly: involved in, IEA (5):
NEURL1 CCL21 RALA NRP1 ARAP1

Genes annotated directly: involved in, IBA; IEA (5):
MYO3B, MYO3A, PALM, DOCK11, MIEN1

Identifier: GO:0051491
Synonyms: positive regulation of filopodia biosynthesis; positive regulation of filopodia formation; positive regulation of filopodium formation; up regulation of filopodium formation; up-regulation of filopodium formation; upregulation of filopodium formation
Parent terms: is a regulation of filopodium assembly; is a positive regulation of plasma membrane bounded cell projection assembly
Regulates: positively regulates filopodium assembly
